Organism: Drosophila melanogaster
Source: Gene Ontology annotations
Aspect: biological process
Evidence codes: IBA biological aspect of ancestor; ISS sequence or structural similarity

Genes annotated directly (4):
- CycK (Cyclin K): involved in, IBA
- CycT (Cyclin T): involved in, IBA
- spt4 (spt4): involved in, ISS
- Spt5 (Spt5): involved in, ISS

Further genes annotated to more specific terms (18):
Mnn1, fs(1)h, TfIIFalpha, Cdk9, Hand, wds, Cf2, Dpy-30L1, Mef2, Rbbp5, CG6220, ash2, Sbf, trx, Cdk12, hyx, Hcf, Su(Tpl)

GO term: positive regulation of DNA-templated transcription, elongation
Any process that activates or increases the frequency, rate or extent of transcription elongation, the extension of an RNA molecule after transcription initiation and promoter clearance by the addition of ribonucleotides catalyzed by a DNA-dependent RNA polymerase.
Identifier: GO:0032786
Synonyms: positive regulation of DNA-dependent transcription, elongation; positive regulation of transcription elongation, DNA-dependent
Parent terms: is a regulation of DNA-templated transcription elongation; is a positive regulation of DNA-templated transcription
Regulates: positively regulates DNA-templated transcription elongation
Child terms with annotated genes: positive regulation of transcription elongation by RNA polymerase II (20)
